Organism: Homo sapiens
Source: Enrichr library Rare Diseases GeneRIF Gene Lists
Set type: genes associated with a disease
Resource: https://www.ncbi.nlm.nih.gov/gene/about-generif

Genes (368):
ARFGEF2, INS, SLC16A2, RARB, ATR, NPY, PDE10A, NLRP1, GAPDH, GSTO1, CHRM4, PRKACA, KCNMB3, ZMAT3, MARVELD2, MTRR, IL34, HSPA4L, NFATC2, TRIP10, H2AX, SLC2A3, ATXN8OS, HLA-DQA1, HSF1,
BNIP3, HLA-DRB1, GABRA2, DMPK, GAD2, MIR22, HACE1, PDXK, HLA-G, CYP2D6, ATF5, UBD, CTCF, MAPK14, XBP1, MTNR1A, MECP2, MTOR, CASP3, DGKE, GRIN2B, NGFR, ABCA2, NPY2R, GRIN2A,
IFT57, MBNL1, TAC1, ADCY5, GRIK2, MAP3K5, PIGN, DLG4, SMAD3, TCERG1, RAD51, MIR146A, RRAS, U2AF2, GSTO2, PPARGC1A, ATM, RELA, VEGFA, GABBR2, UBE2D3, FBXO7, APOE, DLD, OPTN,
OGG1, GHRL, ATXN3, FOXO4, BDNF, FKBP1A, IGLON5, MIR34A, RGS2, GPR52, CBS, KCNMB2, CXCL10, RCOR1, MAPK10, SLC2A1, DISC1, TGM3, MIR196A1, BRCA1, VCP, TARDBP, HYPK, ARHGEF6, DNAJB1P1,
KEL, DNM1, ATP1A3, VRK2, BECN1, GRM5, FOXO3, MAPT, DRD1, ADORA2A, ATG3, FOXO1, KCNMB1, LIN7B, UBE2K, ITPR3, EGFR, F2, RNASE4, ALDH7A1, KCNMA1, XK, AKAP8L, APOA4, MAP3K6,
GDNF, CBX4, CXCL9, HDAC4, SUCLG1, NKX2-1, ATG5, POU3F2, ATXN1, ATXN2, SETDB1, TAF4, CNR1, HCRT, RCAN1, ATF6, MFN2, ARFIP2, GIT1, HTT, YWHAZ, DNAJB2, MAP2K6, IL1R1, ADH1A,
SQSTM1, UBE3A, PLCB1, DNAJB1, HSPBP1, PRRT2, MC1R, SUCLA2, PTPN5, IPMK, PRKAA1, ATG7, HSPA4, SCN2A, PMS2, DPYSL5, MIR10B, DEFB4A, PEX7, ATP8A2, SMAD2, SLC4A1, PNKD, ATN1, CTH,
ATG16L1, FEN1, CREB1, RHEB, STAT3, VIM, PRPF40A, CREBBP, ADD2, CCT5, ELK1, HP, KALRN, APAF1, RASD2, HDAC1, ATXN7, C9orf72, CALB2, NGF, DRD2, HLA-DQB1, TFEB, DNAH6, GRIN3A,
KCNMB4, NFE2L2, PFN1, ERDA1, PRMT5, ACO2, CHRM1, CAPN2, PLA2G6, TBP, OPA3, TNF, PCSK2, PLCB4, IKBKB, LYN, HAP1, LEP, ROCK1, RANBP10, GSK3B, ATXN8, COMT, CP, MTHFR,
SGCE, PHLPP1, SORL1, CDK5R1, CKB, HIPK3, LGI1, SYNDIG1L, MAOA, SCN1A, ACBD3, PRKCD, CLCN1, TGM2, LRRK2, AR, ACTB, PLCG1, ITPR1, NES, ERCC6, SGPL1, RIPK2, TOLLIP, IGF1,
PAX9, SCN8A, HIP1, HES4, VPS13A, AKT1, PTMA, POLG, ZDHHC13, MLF2, SOD1, PTBP1, MTR, APOB, CDK5, MLH1, NLRP3, ERN1, KIF5B, NUDT1, KEAP1, FUS, PSMB4, XPC, CNR2,
PSMD4, MACROH2A1, PANK2, CNTF, RPH3A, MAPK11, FTL, BCL11B, DNM1L, UCHL1, SLC6A3, PACSIN1, STH, PRKCA, HTRA2, MSH3, RNF216, KPNA1, PMCH, MIR124-1, CTNNB1, REST, ZDHHC17, RYK, GH1,
MLF1, SLC29A1, EPB41, DHCR24, SP1, TGFB1, IDS, HPCA, NUB1, IL1RN, UBQLN2, GNAO1, PARK7, PSME3, MAOB, CASP8, TP53, FOXP1, TUBB4A, AGER, PCM1, IL23A, APTX, SIGMAR1, FOXG1,
CARD16, CASP6, TRAF6, UBQLN1, ATRX, ULK1, DPYSL2, APC, PDE4B, MIR214, NTRK2, SGK1, SRSF6, TIA1, NFKB1, SNCA, PPP1R1B, MIR137, ORAI1, FMR1, GPRASP2, STK3, MSX1, MBL2, FAAH,
PRNP, MAP2, MIF, MAP1S, CACNA1A, JPH3, SIRT2, DYSF, PCSK1, PIAS1, FAN1, WDR5, HSD17B10, MYC, TGM1, MIR148A, DRD3, SNAP25

Gene list: Chorea minor
